# Monocytes, Choroid

Organism: Mus musculus
Source: singleCellBase
Tissue: Choroid

Markers, PMID 33038331 (1):
Ly6c1

Subtypes: Infiltrating monocytes
Papers: Inflammation of the Embryonic Choroid Plexus Barrier following Maternal Immune Activation
